# 2-Aminoethanethiol

Organism: Homo sapiens
Source: DSigDB
Evidence: ChEMBL activity

Targets (1):
- EHMT2 (euchromatic histone lysine methyltransferase 2): Potency 14125.4 nM
